Slc3a2
Mus musculus, miEAA, miRTarBase mature

microRNAs (8):
mmu-miR-706, mmu-miR-3089-5p, mmu-miR-876-5p, mmu-miR-363-5p, mmu-miR-298-5p, mmu-miR-1199-5p, mmu-miR-1195, mmu-miR-709
